Disease: glucose transporter type 1 deficiency syndrome
Species: Homo sapiens
Database: Rat Genome Database disease ontology annotations
Description: A glucose metabolism disease characterized by deficient glucose transport over the blood-brain barrier and reduced glucose availability in the central nervous system that has material basis in mutation in the SLC2A1 gene on chromosome 1p34.2.
Identifier: DOID:0070560
Synonyms: Glucose transport defect, blood-brain barrier; glucose transporter protein syndrome; Glucose transporter type1 (GLUT-1) deficiency; GLUT1 deficiency syndrome; GLUT1DS; PROGRESSIVE EXTRAPYRAMIDAL MOVEMENT DISORDER
Parent terms: is a autosomal genetic disease; is a syndrome; is a glucose metabolism disease
Child terms with annotated genes: glucose transporter type 1 deficiency syndrome 1 (1); dystonia 9 (1); glucose transporter type 1 deficiency syndrome 2 (2)
Evidence codes: EXP inferred from experiment; IAGP association of genotype and phenotype; ISO sequence orthology

Genes annotated directly (1):
- SLC2A1 (solute carrier family 2 member 1): EXP from CTD PMID:10980529; IAGP from ClinVar PMID:10980529; IAGP from ClinVar PMID:12325075; 26 more

Further genes annotated to more specific terms (1):
TBC1D24
